inner SZ in lateral temporal-occipital cortex
Homo sapiens, Harmonizome dataset Allen Brain Atlas Prenatal Human Brain Tissue Gene Expression Profiles

Set type: tissue
Association: gene-tissue associations by differential expression of gene across tissues
Measurement: gene expression by microarray

High expression (1232):
APOBEC3H, FHDC1, TAS2R14, KCNA10, KCTD19, FCF1, ZNF585B, CDKAL1, ZNF606, CATSPER3, CHAT, SASS6, OR8H3, OR7E5P, DOK2, NUMA1, COPA, LRRC19, LINC00896, PLA2G2C, TAF4, HGD, NTMT2, JUND, LOC643085,
AMOTL1, ZBTB39, SH3RF2, TM6SF2, KRT85, FAM120AOS, SLC10A3, CACFD1, LINC00543, ZNF320, PPP1R27, TMEM72, ZNF788P, ARSH, DARS2, LY6G5C, VPREB1, LOC644422, CEP85, LINC00158, PCDHA8, SMAD4, BET1, MYO9B, GUCD1,
TMED5, UBE2DNL, SFT2D3, LINC02913, POM121C, THAP10, TYMSOS, BGN, FLJ34521, PWWP2A, CCNT2, PCDHGA9, SPRR4, ESPNL, RCOR3, WTAP, ZNF449, OTUD7B, MMP9, STRN3, NMD3, ZNF766, AUTS2, FGFR4, TFB2M,
OR7E91P, DUOX2, HOXD13, MBNL1, GDPD3, NUP43, MAB21L2, IREB2, TRIM43, RBMXL2, LOC730183, CPB1, PCDHGB6, LOC646626, NLRP8, CASS4, HELZ, RNASE9, ZNF436-AS1, FGF21, ZZZ3, CCDC177, ZNF273, MROH1, PCDHB5,
FBXL3, WT1-AS, SERPINB10, GK5, H4C6, SLC23A3, FBXO43, VENTX, OR6W1P, ALDH8A1, PRO2012, HROB, OR4P4, TLR10, FUBP1, TTC31, FOXO4, LRCH3, ZNF578, MEX3D, NR0B2, WRAP53, PM20D1, CDC50A, KRTAP3-3,
POGLUT3, GMCL2, SEC14L5, ZFY, NHLRC2, CCDC196, ARRDC3, RPRD2, PCGF2, ZNF74, ZIK1, RNFT1, KLF17P1, PXT1, COG6, SLC60A2, TAPBP, UGT3A1, GALNT4, SYNGR1, INSIG2, FIGNL1, CHRNA10, PGAP1, SKIDA1,
CCNJ, LRRC8E, EEF1AKMT3, MAPK1IP1L, CEP44, FOXI1, TPTE2P6, FOXN4, MEX3B, DYNLL2, NMUR1, UHRF1, C9orf152, SYNE3, KRTAP25-1, CLPSL2, DBF4B, FLJ20712, PPP6R3, CHCT1, SSU72L6, MAST4, POU2F3, ZNF740, ADA2,
DCST2, ZNF717, TCAIM, SNORD14E, TP53, ATP6V1G3, LDB3, EPM2AIP1, YIPF7, GPR18, CHTF18, ZNF454, FLJ37035, OPN5, U2AF2, HDHD5-AS1, VENTXP1, ICOSLG, ATP1B1, BMP10, CD101, PI4K2B, KDM3B, ZDHHC12, TK2,
PLAC8L1, HSD17B1, ZSCAN20, TAS2R4, G6PC1, GALR3, SMIM1, TUBD1, LYSMD3, EPG5, RETNLB, NSMCE4A, NCOA5, ZNF471, SPMIP10, LOC441268, DVL2, TACO1, SYVN1, KLHL28, CIMAP1A, KCND1, ADH4, SH2D6, FOXP4,
ZNF778, PLAC1, RAET1E, PAWR, BCOR, SLCO4C1, RASGRP1, LOC653653, TEX101, HOXA9, SCRT1, MIR17HG, TEX12, KNG1, GML, WDR89, HNMT, MPP4, TBXT, OXTR, TSPAN32, BEND3P3, ARNT, DET1, SMYD4,
KCNAB2, MINPP1, TMSB15B, ELMOD2, GCG, GGT1, SPANXN3, LINC00029, H3C1, CLECL1, RPS27L, OR14A16, GORAB, ACKR4, SFR1, TMEM253, RDH5, PDCL, ZNF252P-AS1, UBE3B, ATP8B2, MTBP, DMRTB1, SEC16B, CD46,
MGC16275, KIF24, MRPL42, HOXB-AS3, ATP7A, TMEM79, PXN, GNPDA2, TP53INP2, UTF1, ROCK1, VN1R5, CCDC71L, CSNK1D, LOC100132977, MIX23, TMEM63A, TNRC6B, FAM53B, SLC30A6, RNF222, NUFIP1, GINS1, ZNF33A, WDR53,
RPL23AP64, TTC32, LOC642131, HDAC4, SERTAD2, ZNF195, DTX2, ZNF112, PAG1, ZNF599, LOC100294033, REN, HSD17B3, TANK, NUDT17, PDE8A, UNC5D, USP28, GOLGA8O, FOXC2, CNOT11, INTS4P1, LRRC75A, LURAP1, NCAPH2,
RNF26, ZNF649, RIPK3, FAM222B, CLDN17, ARL5B, PIGA, H3C10, RASA4CP, PRKD3, H3C6, SLAMF1, AMH, ZNF610, SLC25A35, GRAMD1B, ZNF581, THRSP, IGFN1, ISM2, NFATC3, SRSF6, DTWD1, ALOX15, TMUB2,
PCDHB2, H4C7, ARID2, RAB3GAP2, EAF1, THAP7-AS1, PCDHB3, CMTR1, BAZ2B, FXR1, MINDY4, GAFA1, SLFN14, NAT1, SCML2, MACF1, PABIR2, CIP2A, PRB1, CBFB, CASC15, ITGB3BP, DGCR2, SORBS3, GEMIN7,
GJA5, ASB3, KLK2, LINC00847, THPO, ZNF41, RPL13AP17, TP53INP1, FUT6, PFN4, MAB21L3, LSM5, LOC100287728, TRAPPC2, GPR20, CYTH3, FPGS, UNC5CL, NHEJ1, TTR, CCDC141, POTEJ, AKT1S1, KCNH8, LINC00467,
PAX1, PBX2, ARF6, KRTAP9-2, SLC16A13, HNF1A-AS1, TMEM140, GDF5, OR51T1, LINC03040, MKLN1, DKKL1, MEDAG, CITED2, DCDC2B, MAPK7, IFNA16, C14orf93, RBMS2, FGFR3, E2F7, CHMP1B, ZNF490, H2AC4, IL26,
NEK8, PATE3, PPP4R1L, XAB2, CCNG2, RHPN1-AS1, MAGOHB, USP46-DT, SERTAD3, PCDHGA8, SIT1, IKBKB, PDSS1, CFHR5, APOA4, GTF2E1, PCDHGA3, CACNA1S, ZNF772, CELF2, STK3, ZNF425, CDCA5, RNU12-2P, MED9,
OR8B8, C21orf58, DENND6A, ZNF227, NFATC4, MMP15, PIERCE2, A2ML1, DIDO1, ADH1C, USO1, ANO7, CSN3, DTD2, HIPK1, CNTFR, LPIN3, TIPIN, STRN4, MTMR11, ADAM10, LOC154761, CBLL1, KIF26B, H3C12,
TEF, TONSL, BIRC6, VCAN, CCDC185, C7orf25, C8orf82, OR11A1, LCN6, DYRK1B, ZNF530, TTYH3, OR51I2, RABGEF1, ZNF460, KCNJ10, PIK3C2A, HUNK, RAB28, LOC100506282, QSER1, BMP3, LOC254028, MAGEA1, PNPLA5,
CNOT7, PLK4, FDXACB1, SLC25A53, PARP11, OR5K1, SLC9A3-OT1, NDC1, SLC6A3, ZDHHC21, SCGB2A2, MLLT3, C2CD4A, LRP8, CEP135, RLIMP3, ZNF683, TIGD6, H2AC11, MOCOS, NOL10, CLDN14, MCM9, C9orf153, RNASE10,
ASB7, POLE, XAGE2, LOC440570, SRRM5, ANAPC10, CEP70, INSYN2B, TFAMP1, ZNF354A, GLE1, NAPEPLD, SKA1, H1-5, MBTD1, CD3E, LOC440180, CDR2L, HSD17B11, SEMG2, TRIM13, DCANP1, HEXA-AS1, VAX2, SLC22A5,
APOH, OGDH, LOC114224, EFNA2, SPRR2C, NOP9, CIB3, UTP15, FUZ, KLHL34, NAA30, SUV39H1, ACP4, TWSG1, CRISP1, LINC02877, AQP2, HYCC1, SPSB4, CIPC, PCDHGB4, LOC338667, CFAP46, NUDT19, GALNT16,
PCMTD2, ZDHHC15, MARF1, TTYH2, PROSER1, MYCBP, DEDD, DCHS2, ABHD3, SKP2, H2AC8, HTRA4, TAF1A, DCP1A, FLJ38668, PCDHGC4, MXD3, RBM48, ZNF181, CCDC77, OGA, MYNN, LRRC10B, BAZ1A, CKAP2L,
XKR5, PI4KAP2, SMARCD2, THAP2, BICC1, GABRP, INTS8, ZNF431, C2CD4B, MRO, LOC645769, JKAMP, MSL2, MTDH, POLQ, TFAM, PLAG1, CBX4, ZNF695, ZNF354C, RNF139, KRTAP9-4, GSTM2P1, ORC6, KANK2,
HOXC5, GZMH, C1orf220, CMTR2, ZNF280C, STK36, CCIN, ATF7, INTS6, PCDHA13, HFM1, NME8, TXNIP, WFS1, LCE2A, PRIM2, C5orf34, ASAP2, LINC01002, HPDL, KLF6, NKAIN3, C16orf90, ATP7B, FRMD8,
MMP7, SNIP1, DCDC1, RLN1, OCSTAMP, NCKIPSD, PABPC1P2, PSPH, MAGEC2, NEK7, LGALS4, SEC22B, LHB, GJB3, SPATA3, ADNP, MID1IP1, TFDP1, KLF3, PRR15, WNT3A, MIS18A, PDE1C, ZNF217, ZMPSTE24,
NYNRIN, IGF1R, DISP3, SERAC1, WEE1, FANCC, SPATA2L, LINC00475, STK17B, OR5I1, PRDM13, IL4I1, LILRA6, LOC100288233, ZNF804B, PRMT3, MAT2B, KY, TRIM21, LOC100289060, UBIAD1, CPN2, ASAP3, CMC1, BCL10,
NANOS1, CGAS, GOLPH3L, FOLH1, ALG13, PTPRC, C1RL, TOGARAM1, CRTC3, MYBL1, DCLRE1A, RPH3AL, H2AC6, PSD4, GTF2H2B, PCDHB14, KNL1, MGC70870, LINC01548, ZNF845, BET1L, PPCDC, FAM217A, OR5P2, ABHD13,
DUSP10, SMIM15, ADAMTS8, SLC13A2, THAP11, XIRP1, H3C11, XPO4, PLEKHG6, GIN1, ADCY7, C1orf94, SNRPG, OPN4, ENPP7, H2BC3, OR7A17, LCOR, MRGBP, H3-4, ZC3H8, E2F6, CCDC40, ZNF451, CPSF3,
SNRPEP4, KATNAL1, S1PR3, CELA2B, PRRX2, H4C4, CDC42EP3, ERI1, CDC14A, SETBP1, LIPT2, SLC25A16, TMEM267, HAO1, GTPBP2, EXOSC6, LINC00470, PCK1, TREX1, ACP3, MIS18BP1, CNR1, H2AC12, ZNF416, RLN2,
PTPN4, ZNF182, GPR151, OR10A6, RND3, NCK1, GDPD4, PUM2, OR2H1, CCDC61, LOC729680, ATAD2B, WASH7P, RMI2, MANEA, H2AC13, HAP1, LINC02914, NUP160, BKGD, SNAPC3, ZNF442, ZNF143, NEMP2, ZSCAN10,
HACD4, ELP2, TAS2R45, LINC00307, CHIC2, ADAT3, HNRNPL, R3HDML, ZNF560, BEND3, SLC22A23, E2F2, CCDC88C, IFT70B, METAP2, PAXBP1, DUX4L15, LOC727916, GPC6, HESX1, MIRLET7BHG, AQP8, CDK6, C2orf68, DHFR2,
AREL1, BTN2A1, ZNF816, FREY1, SORBS2, KRTAP3-1, SENP6, SYNGR4, TMEM201, SCT, HDAC9, TRPC5OS, LAT, ZMIZ1, KRTAP12-2, FCGBP, RINT1, ZNF180, CCDC142, ABCC2, CEP192, ZNF321P, ZNF780A, HELLS, C4orf33,
TBCEL, NEUROG3, ANG, TRIM59, KIAA1328, NEIL3, RNF38, ARHGEF38, SUMO4, SLC30A1, STXBP4, IGHG2, CHD1, OR1L6, TMEM237, INTS2, C12orf56, POGLUT2, GALNT6, HSF2BP, PTPN12, SPOCD1, ENY2, CIZ1, DEFB129,
LTBP2, GKN2, CETN3, H2AB2, BAG4, C8orf88, CORO1C, CHD3, RNF122, ZNF718, SFTPA1, IGFBPL1, C5, TP53BP2, SFN, AZI2, STAT5B, APBA3, PCDHGA5, PCBP2, C3orf38, TMPO, NAT8B, AP3M1, NOC3L,
NPAT, CD300LB, PRMT2IP, TFCP2, LOC399815, POFUT1, DLL1, MREG, TINAGL1, CWF19L2, RPF1, CECR2, KIR2DS4, MSANTD4, ACER2, NEDD4, MZT1, C4orf46, EVI5, RASGEF1B, ZNF570, AMOTL2, ECT2, KIRREL3-AS3, FAM25C,
PPP1R17, ZCCHC3, TEX44, MOSPD2, INTS6L, KATNBL1, H2BC14, TMEM158, TTK, CEMP1, CLCN1, RHBDL1, MDFI, EBLN2, LEMD3, OR9G1, WDR81, TCF19, IKZF5, RUSF1, HEG1, SNX15, MTHFD2L, ZNF674, GPX3,
FOLH1B, ZNF260, LIN9, KIF20B, LOC100131582, PHLPP1, OR10H5, NECTIN2, MED12L, MAVS, ZNF473, PHF6, UBOX5, H2BC4, DNAAF5, SMPD5, RAMAC, IL18BP, FUBP3, STARD6, ACTRT1, ANP32A-IT1, KCNT1, AKAP17A, CNR2,
H4C13, OR10R2, SAXO5, ABRAXAS2, RTKN2, TPRA1, TXNRD1, PCNX4, CENPE, RPS6KB1, DDX17, ST8SIA4, GPR152, UGT2B17, SLC35A2, FCMR, PEX10, ADAM8, C11orf16, SDHD, CPSF6, H2AC17, C2orf42, LTBP3, PLEKHA2,
ZNF628, H2AC1, ZFYVE26, HES2, ZNF703, ZC3H11A, SMARCAL1, G3BP1, CORO2B, DMC1, RAB27A, ZDHHC19, DCTN4, VPS33A, WDR3, SLC35A5, SGK3, RBBP4, RPL23AP82, RABL3, IRAK1BP1, POLR2M, RAD54B, PLGLB2, LOC283861,
SYNRG, C1orf226, ZNF80, FAM221A, THBS1, TPTEP1, CIMIP2C, KICS2, MBD6, ZNF322P1, SDCBP, WDR36, FNBP1L, MED23, WDR5B, PIBF1, MOS, TBC1D15, RPA3, SSX5, OR4A16, POGLUT1, ZNF443, DCAF10, ZNF680,
BAALC-AS2, ADAM17, RBM12B, CTH, DEPDC1B, APPBP2, LSM12, POLE2, AMMECR1, TMSB15A, C22orf39, GLYAT, OR52K2, ZMYM1, MYO6, RFESD, FANCF, ZNHIT6, OLIG3, ATP6V0A2, PLCD3, RPL22L1, ADAMTSL4, RGS20, MED7,
CCDC73, FAM47B, ZSWIM9, PHIP, CASP16P, MS4A1, TNFSF8, SLC6A10PB, IER5, NKX6-3, HAUS1, DCLRE1B, TSN, NPHS1, OR5B21, ELN, ZNF382, RACGAP1, LOC100128416, NUP155, CCDC190, PLGRKT, ETV3, AASDH, ADPGK,
ZBTB14, CTPS2, RBM14, TEX9, EIF4EBP2, PRND, TRIM60, MCEMP1, CDCA2, ZBTB44, TXLNGY, RAB5B, EDRF1, ZNF529, NUS1, H2AC21, CREB5, LMF2, RHEX, DOCK1, TMEM14EP, SRRM1, PRIMPOL, H2BC8, HNRNPC,
KRT15, VPS13B, SAXO6, H3C2, DOK7, OR5A2, PLA2G12B, ELAPOR1, CREB3L4, CCL21, RPA4, SLC37A3, LYPD2, SP7, CBX2, ANKRD20A7P, PREX1, CTR9, CERS5, DLEU2, ZNF367, NFAM1, MED14, CALCOCO1, MEPCE,
LAMC2, CDC27, SINHCAF, ZNF512, LOC100132644, ASPH, NAP1L1, G6PD, TULP2, DEPDC7, CCNG1, NDUFV3, BRD7P3, MMP14, TNS1, TMEM186, XKRY, CDKN1B, MCHR2-AS1, GNL3L, SYT8, VEZF1, TMEM87B, INPP5B, SYCP1,
MYL11, MEX3A, ZBTB1, H2AC20, SIN3A, SMU1, OR10A4, IGDCC3, F2R, LINC02145, MYEF2, ZNF286A, RNF17, NAXD, DCUN1D3, TMEM185B, SOX11, B3GALNT2, LBR, GIP, MYB, AMBN, MSTO1, CTAGE9, WFDC10A,
TMX1, PITX3, IL13, RBPMS2, MKRN3, SLC45A2, CEP350, MRPS14, CLDN6, RP2, KLHDC7A, ATAD5, RNF148, DHODH, ZNF17, UPK3A, SERINC2, KLHL7, CDK19, PRUNE1, FAM74A4, CGB2, NUDT7, BUB1B, ZNF444,
CENPQ, NHLH1, CENPA, ZNF658, DCAF16, SPECC1, RNF149

Low expression (376):
RASSF1, RSU1, ZDHHC11, GIT2, TTC17, EMC3, BBOF1, ENTPD4, LTO1, DPP8, MRTO4, TNNI3, ARPC3, PSMC1, MFSD12, ZNF793, UROS, RDH11, CLIC5, MMACHC, TDRD6, RASGEF1A, PUSL1, C3orf62, TRUB2,
OGFOD1, NAAA, LGALS8, ALAD, ZNF876P, NOL12, RPSAP15, PLPP1, ZDHHC16, GPAA1, ACAA1, ARL16, PER1, CSK, ARPC5L, SCAMP1-AS1, HK1, VPS11, ASCL2, ALCAM, CCDC51, CYB5B, RWDD2B, ATP1A1, CCDC107,
GFPT2, CDC37, TNPO3, STX4, PHKG2, GDA, UNC119, ASAH1, AKAP1, RIOK3, MDGA2, PLPBP, SEPTIN7P2, ZMYND10, MKRN2, PPP1R3E, ARHGAP35, P2RX5, FAM185A, GALNT10, TPGS1, ALKBH3, CDK10, LRRC3, POLR3H,
RNF32, AP5B1, CENPBD2P, RPP25, NPIPA3, FNDC10, WDPCP, SPATA17, ARRDC2, HS3ST4, RPSAP9, RETSAT, DIS3L, GOLGA2P5, ING2, NUDT9, C8orf34, CELF5, KCNA3, EMC1, TEX264, IFFO2, LGMN, WDR25, SNTG2,
PLEKHB2, MRPS18B, ATP1A3, KLHL36, PPM1M, CALN1, ZMYND8, CORO1A, MECR, EPRS1, ATP1A4, CEP19, FBXL17, PDRG1, GDF1, GSR, ENTREP2, P2RX7, RAP1GAP, FCHSD2, HDHD3, LRRC56, IFT22, AGAP11, TRAP1,
SMTNL2, NPR1, CHST7, SNRNP70, THAP4, KANK3, GGNBP2, RNF216, IL27RA, CAMK1G, GBA1LP, NPEPPS, SESTD1, BAG1, TRIM16L, AKTIP, POFUT4, TCEAL4, URB1, IMP4, KCNH3, CSRNP3, STAP2, PRRG3, IL1RAP,
GUCY1A2, ETV2, HSP90AB1, CES2, SIDT1, ATP6V0D1, NTRK2, PITPNM1, DOCK10, LOC645181, NAPA, EGFL7, NPIPA5, DMRTC2, CRIP1, ARLN, PITPNA, BMP2, ADAM21, C12orf43, CD320, LOC100294362, INKA1, PTRH1, SAMHD1,
PAPSS1, TNS2, KIAA0319L, SLC5A1, SCO2, LRRN3, JAKMIP2, DRC2, TVP23A, TCF25, EXOC7, ME3, MLYCD, BMAL2, AGBL5, EBNA1BP2, DZANK1, ANKRD54, HLA-DRB4, DGCR6, MAL2, PWP2, NDUFA10, ZC3H12B, NINJ2,
LRRK2, CIART, RFLNB, PLCB2, VLDLR-AS1, GSTM3, SLC8A3, NCOR1P1, ACAT1, PSMA5, SLC2A6, B3GNT1, ABCC12, ADAM23, TNFAIP2, KCNJ12, PSMC1P4, TCEAL2, VPS16, FLII, TCN2, BCAS3, CRY2, DPCD, FXN,
PTGES2, ACAD9, SLC22A15, CRACDL, NSUN5P1, BRI3BP, SPATA4, RSPH14, SOWAHD, PGP, KCNS3, NEURL1B, EMC7, COA7, TARS2, P4HA2, GRIK4, PFDN1, LTBR, DICER1-AS1, MOK, SH2B3, PRH1, CUEDC1, PICK1,
USP51, PDIA3, LOC729164, SLITRK5, TPST2, ACAP3, APMAP, DYNC1H1, LAMTOR1, KCTD11, C5orf47, ATP8B4, GLT8D2, IFITM10, CAMK1D, NPRL2, TBC1D22A, ZNF343, SLC26A6, KCNN2, VPS50, ABHD17AP3, TCEAL3, LOC148430, LOC391722,
GRPEL1, HYAL3, SLC46A1, NSUN5P2, RAB3B, GFUS, PSMD7, CARS2, MIPEP, DPF3, TBC1D7, HSPA8, RPSAP52, SPATS2L, RNF157, CYP2E1, EBAG9, EIF4H, GARS1, NDUFB9, CIDECP1, DNAJA4, GNL2, LOC100131471, FBXO2,
HLA-DRB5, SLC22A4, LOC441601, TRPC4AP, CCNT1, TPM3, ENDOD1, RRAGD, ABCA17P, COA8, PRICKLE2, MRPS25, SPAG7, ARF5, CETN4P, LOC441052, DROSHA, SEC22C, TSEN2, NOP16, SLC30A10, NOP56, SPMIP5, ITPA, ADRM1,
LOC100128398, SKIC2, ABCC8, VLDLR, ADAP1, RSPH9, SEPTIN4, BTBD2, HSPA6, RABEP2, COCH, RANBP17, PHF24, LOC145783, ARMH1, RNF113A, GMDS, MAPKAPK5-AS1, KRT19, C22orf31, KRT86, FBXL22, KLHL18, UFC1, MARS1,
DNAJC28, SLC29A3, LSM10, CSNK2A3, PSEN2, STK32C, EBP, RAB15, LOC728485, SNX32, PTPRE, LINC01140, SMPD1, ANKMY1, RAB40C, TGFB2, CHI3L2, RBKS, CLIP4, KPNA4, CCDC43, CCNQ, GAPT, LOC729409, UPP1,
NOX5
